Organism: Xenopus tropicalis
Source: Gene Ontology annotations
Aspect: biological process
Evidence codes: IBA biological aspect of ancestor; IEA electronic annotation

Genes annotated directly (3):
- adora2b (adenosine A2b receptor): involved in, IBA
- agtr2 (angiotensin II receptor type 2): acts upstream of or within, IEA
- drd1 (dopamine receptor D1): acts upstream of or within, IEA

Further genes annotated to more specific terms (3):
- adrb2 (adrenoceptor beta 2)
- adrb1 (adrenoceptor beta 1)
- LOC116412276

GO term: vasodilation
An increase in the internal diameter of blood vessels, especially arterioles or capillaries, due to relaxation of smooth muscle cells that line the vessels, and usually resulting in a decrease in blood pressure.
Identifier: GO:0042311
Synonyms: positive regulation of blood vessel size; vasodilatation
Parent terms: is a blood vessel diameter maintenance
Child terms with annotated genes: norepinephrine-epinephrine-mediated vasodilation involved in regulation of systemic arterial blood pressure (3)
